EPHA3 (EPH receptor A3)
Homo sapiens, KEA3, GTEx.coexp library

Content: genes co-expressed with the kinase across GTEx samples

Co-expressed genes (300):
A4GALT, ABI3BP, ABL1, ACKR3, ACTA2-AS1, ACVR1, ADAMTS10, ADAMTS9-AS2, ADAMTSL3, ADGRA2, AFAP1, AFF1, AKT3, ANGPTL1, ANTXR1, AOPEP, APBB2, ARHGAP1, ARHGAP6, ARHGEF17, ASPN, B3GNT9, BCAM, BCAP29, BMP4,
BMPR1A, C1QTNF1, C1QTNF2, C1QTNF5, C1QTNF7, CALD1, CALHM2, CAV2, CAVIN1, CAVIN3, CC2D2A, CCDC102A, CCDC50, CD34, CD81, CFH, CGNL1, CHRDL1, CHST14, CLIC4, CLN5, CMAHP, COL14A1, COL15A1, COL16A1,
COL18A1, COL23A1, COL4A2, COPZ2, CPED1, CPQ, CREB3L2, CRIP2, CRTAP, CRTC3, CRYGN, CSGALNACT1, CTBP2, CTF1, CTSO, CYBRD1, CYGB, CYTH3, DDAH2, DORIP1, DPY19L2, DVL3, EBF1, EBF4, ECM2,
ECRG4, EDA, EDNRA, EFEMP2, EMCN, EPOR, EPS8, ESAM, ESD, ESYT2, EVC2, FAT4, FBLN2, FBXL3, FBXL7, FER, FERMT2, FGFR1, FMOD, FNDC1, FTX, FZD1, GATAD1, GFOD3P, GGT5,
GINM1, GJA4, GLIS2, GLT8D2, GOLGA8M, GOLGA8Q, GOLGA8R, GPC6, GSN, GUCY1A1, HECTD2, HEYL, HGSNAT, HOOK3, HSPG2, ID3, ID4, IGFBP7, IL11RA, ILK, INPPL1, ISLR, ITGA1, ITGA7, ITGA9,
IYD, KANK2, KANSL1L, KCNT2, KCTD10, KDR, KIF7, LAMA5, LAMB2, LATS2, LDLRAD2, LETR1, LHFPL6, LIMS2, LINC00028, LINC00924, LINC01278, LINC01571, LRP5, LTBP3, LTBP4, LUC7L2, LURAP1, LZTS2, MAFK,
MAN2B2, MARVELD1, MATN2, MFAP4, MICA, MINDY4, MIR100HG, MKX, MPDZ, MPPED2-AS1, MSANTD2, MSRB3, MTR, MXRA7, MXRA8, MYO1C, N4BP2L2, NFATC4, NFIA, NFIB, NPHP3, NPNT, NR2F2, NR2F2-AS1, OLFML1,
OLFML2A, OLFML2B, PABPC4L, PACERR, PAGE4, PARD3B, PARM1, PAWR, PAX8, PCDHB7, PCOLCE2, PDE5A, PDE8B, PDGFRB, PEAR1, PGF, PIBF1, PKIG, PLA2R1, PLAC9, PLCE1, PLPP1, PLPP3, PLSCR4, PLVAP,
PODN, POGLUT3, POLI, PPIC, PPP1R12A, PPP1R12B, PRRX1, PRSS23, PRTG, PTCSC2, PTPN21, PTPN9, PTPRG, RAB11B, RAB34, RAI2, RASL12, RBMS3, RBPMS, REM1, RGL3, RHBDF1, RHOJ, RIMKLB, RNF180,
ROCK1, RRAS, SCARA5, SCARF2, SCMH1, SDC2, SELENOM, SEMA3D, SENP6, SETBP1, SIX5, SLC12A4, SLC25A29, SLC26A4, SLC26A7, SLC5A8, SLIT3, SMAD4, SMAD7, SMAD9, SMIM10, SNTB2, SNX9, SOD3, SORBS2,
SOX13, SUCNR1, SULF1, SYDE1, TBL1XR1, TBX2-AS1, TCF7L1, TEX41, TG, TGFB1I1, TGFBR2, THBS3, TIMP2, TINAGL1, TMEM109, TMEM204, TMEM35B, TMEM47, TMEM50B, TNFSF12, TNS2, TRABD2B, TRPC1, TSHR, TSHZ3,
TTC14, TTC28, TUG1, TXNDC15, UGGT2, UNC5C, UTRN, VSTM4, WTIP, WWTR1, WWTR1-AS1, XPA, YAP1, ZBTB10, ZBTB4, ZBTB8A, ZFHX3, ZNF251, ZNF280D, ZNF354B, ZNF512, ZNF559, ZNF676, ZNF704, ZNF804B
